myosin complex
Schizosaccharomyces pombe, Gene Ontology annotations

A protein complex, formed of one or more myosin heavy chains plus associated light chains and other proteins, that functions as a molecular motor; uses the energy of ATP hydrolysis to move actin filaments or to move vesicles or other cargo on fixed actin filaments; has magnesium-ATPase activity and binds actin. Myosin classes are distinguished based on sequence features of the motor, or head, domain, but also have distinct tail regions that are believed to bind specific cargoes.

Identifier: GO:0016459
Parent terms: is a protein-containing complex; part of actin cytoskeleton
Child terms with annotated genes: myosin II complex (4); unconventional myosin complex (5)
Aspect: cellular component
Evidence codes: IEA electronic annotation

Genes annotated directly: part of, IEA (5):
- myp2 (Myo3-like myosin II heavy chain myp2)
- myo2 (myosin II heavy chain myo2)
- myo51 (myosin type V)
- myo1 (myosin I myo1)
- myo52 (myosin type V)

Further genes annotated to more specific terms (4):
cam1 cam2 cdc4 rlc1
